Gene list: Pentamidine
Species: Homo sapiens
Database: Harmonizome dataset CTD Gene-Chemical Interactions
Description: A diether compound consisting of pentane-1,5-diol with both hydroxyls bearing 4-amidinophenyl groups. (Chemical Entities of Biological Interest Ontology, CHEBI_45081)
Link: http://ctdbase.org/detail.go?type=chem&acc=D010419
Set type: chemical
Association: gene-chemical associations by manual literature curation
Measurement: association by literature curation

Genes (18):
CYP2D6, IL10, CYP2C19, ASIC5, TP53, CYP3A4, KCNH2, CYP2C9, SLC22A2, IL4, IFNGR1, IFNG, KAT5, MRE11, ATM, NBN, H2AX, IL2
